Organism: Homo sapiens
Source: Harmonizome dataset GeneRIF Biological Term Annotations
Set type: biological term
Association: gene-biological term associations from literature-supported statements describing functions of genes
Measurement: association by literature curation

Genes (28):
- KCNJ1 (potassium inwardly rectifying channel subfamily J member 1)
- KCNJ13 (potassium inwardly rectifying channel subfamily J member 13)
- SLC4A7 (solute carrier family 4 member 7)
- TNFRSF10B (TNF receptor superfamily member 10b)
- ITGB2 (integrin subunit beta 2)
- KLK3 (kallikrein related peptidase 3)
- SLC4A2 (solute carrier family 4 member 2)
- KCNA4 (potassium voltage-gated channel subfamily A member 4)
- GJA8 (gap junction protein alpha 8)
- TNFRSF10A (TNF receptor superfamily member 10a)
- SLC9A1 (solute carrier family 9 member A1)
- SLC16A1 (solute carrier family 16 member 1)
- CA9 (carbonic anhydrase 9)
- F2RL2 (coagulation factor II thrombin receptor like 2)
- CA2 (carbonic anhydrase 2)
- RHBG (Rh family B glycoprotein)
- ITGAM (integrin subunit alpha M)
- SLC4A4 (solute carrier family 4 member 4)
- CHP1 (calcineurin like EF-hand protein 1)
- PCA3 (prostate cancer associated 3)
- SLC9A3 (solute carrier family 9 member A3)
- ATP4B (ATPase H+/K+ transporting subunit beta)
- EGFR (epidermal growth factor receptor)
- FAS (Fas cell surface death receptor)
- DPP4 (dipeptidyl peptidase 4)
- AP2M1 (adaptor related protein complex 2 subunit mu 1)
- NBR1 (NBR1 autophagy cargo receptor)
- HSPA13 (heat shock protein family A (Hsp70) member 13)

Gene set: phi
